GO term: 3 iron, 4 sulfur cluster binding
Species: Bos taurus
Database: Gene Ontology annotations
Description: Binding to a 3 iron, 4 sulfur (3Fe-4S) cluster; this cluster consists of three iron atoms, with the inorganic sulfur atoms found between the irons and acting as bridging ligands. It is essentially a 4Fe-4S cluster with one iron missing.
Identifier: GO:0051538
Synonyms: 3 Fe 4 S cluster binding; 3 iron, 4 sulphur cluster binding; 3Fe-4S cluster binding; iron-sulfur cluster 3Fe-4S binding; iron-sulphur cluster 3Fe-4S binding; triiron tetrasulfide cluster binding
Parent terms: is a iron-sulfur cluster binding
Aspect: molecular function
Evidence codes: IBA biological aspect of ancestor; IDA direct assay; IEA electronic annotation; ISS sequence or structural similarity

Genes annotated directly (3):
- ACO1 (aconitase 1): enables, IDA PMID:1281544; IDA PMID:1334546; IEA; IBA
- ACO2 (aconitase 2): enables, IDA PMID:1334546
- SDHB (succinate dehydrogenase complex iron sulfur subunit B): enables, ISS
